PMC10330983-ab-22-0432-Supplementary-Table-9.pdf-141-WNK1 WNK1
Homo sapiens, Enrichr library Rummagene kinases

Study: PMC10330983
Set type: gene sets mined from supplementary tables of open-access papers
Resource: https://rummagene.com/

Genes (12):
ZHX2, XRCC2, WNT7B, YIPF4, XPO7, WWOX, WNK1, ZBTB49, ZFYVE9, XXYLT1, WRNIP1, ZNF277
